# methylenetetrahydrofolate reductase [NAD(P)H] activity

Organism: Mus musculus
Source: Gene Ontology annotations
Aspect: molecular function
Evidence codes: IBA biological aspect of ancestor; IEA electronic annotation; IMP mutant phenotype; ISO sequence orthology

Catalysis of the reaction: (6S)-5-methyl-5,6,7,8-tetrahydrofolate + NAD(P)+ = (6R)-5,10-methylene-5,6,7,8-tetrahydrofolate + NAD(P)H + H+.

Genes annotated directly (1):
- Mthfr (methylenetetrahydrofolate reductase): enables, IMP PMID:15217352; IEA; IBA; ISO

Identifier: GO:0004489
Synonyms: 5,10-methylenetetrahydrofolate reductase (FADH) activity; 5,10-methylenetetrahydrofolate reductase (FADH2) activity
Parent terms: is a oxidoreductase activity, acting on the CH-NH group of donors, NAD or NADP as acceptor
Child terms with annotated genes: methylenetetrahydrofolate reductase (NADPH) activity (1)
